TG(14:0/20:4(8Z,11Z,14Z,17Z)/24:1(15Z))
Homo sapiens, Harmonizome dataset HMDB Metabolites of Enzymes

Link: http://www.hmdb.ca/metabolites/HMDB42825
Set type: metabolite
Association: protein-metabolite associations by manual literature curation
Measurement: association by literature curation

Genes (34):
APOA1, APOA4, APOA5, APOB, APOC3, APOE, CD36, CEL, CES1, CETP, CPT1A, CPT1B, CPT2, DGAT1, DGAT2, LIPA, LIPC, LIPE, LIPF, LIPG, LPL, MGLL, MOGAT1, MOGAT2, MOGAT3,
MTTP, P4HB, PLB1, PNLIP, PNLIPRP1, PNLIPRP2, PNPLA3, PNPLA4, SLC27A1
